Organism: Homo sapiens
Source: Harmonizome dataset GO Biological Process Annotations 2023
Set type: biological process
Association: gene-biological process associations from curated gene annotations
Measurement: association by literature curation

Genes (25):
- EPHA2 (EPH receptor A2)
- ATF4 (activating transcription factor 4)
- ACTN1 (actinin alpha 1)
- RELN (reelin)
- SIPA1 (signal-induced proliferation-associated 1)
- ABI2 (abl interactor 2)
- MEF2C (myocyte enhancer factor 2C)
- CLDN3 (claudin 3)
- YTHDF2 (YTH N6-methyladenosine RNA binding protein F2)
- PKHD1 (PKHD1 ciliary IPT domain containing fibrocystin/polyductin)
- DACT2 (dishevelled binding antagonist of beta catenin 2)
- RB1 (RB transcriptional corepressor 1)
- METTL3 (methyltransferase 3, N6-adenosine-methyltransferase complex catalytic subunit)
- UNK (unk zinc finger)
- SIPA1L3 (signal induced proliferation associated 1 like 3)
- POF1B (POF1B actin binding protein)
- OPHN1 (oligophrenin 1)
- PROX1 (prospero homeobox 1)
- RILPL1 (Rab interacting lysosomal protein like 1)
- RAB25 (RAB25, member RAS oncogene family)
- ARL13B (ARF like GTPase 13B)
- TBCD (tubulin folding cofactor D)
- GRHL2 (grainyhead like transcription factor 2)
- RILPL2 (Rab interacting lysosomal protein like 2)
- SPI1 (Spi-1 proto-oncogene)

Gene list: cell morphogenesis involved in differentiation
The change in form (cell shape and size) that occurs when relatively unspecialized cells, e.g. embryonic or regenerative cells, acquire specialized structural and/or functional features that characterize the cells, tissues, or organs of the mature organism or some other relatively stable phase of the organism's life history. (Gene Ontology, GO_0000904)
Link: http://amigo.geneontology.org/amigo/term/GO_0000904
